DCX (Homo sapiens): relations recorded in curated interaction databases

DCX interacts with ACD (IntAct/BioGRID) [PMID 21044950]; AGMAT (BioGRID) [PMID 33961781]; AGTR1 (IntAct/BioGRID) [PMID 28514442, 33961781]; ANAPC5 (BioGRID) [PMID 35952650]; AP1M1 (HPRD) [PMID 11591131]; AP2M1 (HPRD) [PMID 11591131]; APP (BioGRID) [PMID 21832049]; ARMC1 (BioGRID) [PMID 33961781]; BABAM2 (BioGRID) [PMID 33961781]; BICD2 (IntAct/BioGRID) [PMID 32296183]; BTN1A1 (BioGRID) [PMID 33961781]; BVES (BioGRID) [PMID 33961781]; CALCOCO2 (IntAct/BioGRID) [PMID 25416956]; CCNA2 (BioGRID) [PMID 35952650]; CCNB1 (BioGRID) [PMID 35952650]; CCP110 (IntAct) [PMID 35709258]; CDC16 (BioGRID) [PMID 35952650]; CDC20 (BioGRID) [PMID 35952650]; CDC27 (BioGRID) [PMID 35952650]; CDK5 (HPRD) [PMID 14741103]; CDK5RAP2 (IntAct) [PMID 35709258]; CDKN1A (BioGRID) [PMID 35952650]; CEP192 (IntAct) [PMID 35709258]; CEP63 (IntAct) [PMID 35709258]; CUL1 (IntAct/BioGRID) [PMID 26186194, 28514442].
DCX interacts with CYTIP (BioGRID) [PMID 33961781]; DCAF5 (BioGRID) [PMID 33961781]; DCLK1 (IntAct/BioGRID) [PMID 26186194, 28514442, 32707033, 33961781]; DGUOK (IntAct/BioGRID) [PMID 28514442, 33961781]; DIS3 (IntAct/BioGRID) [PMID 26186194, 28514442, 33961781]; DNAAF2 (IntAct/BioGRID) [PMID 28514442, 33961781]; DPF3 (IntAct/BioGRID) [PMID 28514442, 33961781]; FBXO25 (BioGRID) [PMID 23940030]; FSD2 (IntAct/BioGRID) [PMID 32296183]; GOLGA2 (IntAct/BioGRID) [PMID 21516116, 25416956, 32296183]; GPM6A (BioGRID) [PMID 33961781]; HAX1 (IntAct/BioGRID) [PMID 26186194, 28514442, 33961781]; HOOK2 (IntAct/BioGRID) [PMID 32296183]; IDH3B (BioGRID) [PMID 33961781]; IKZF1 (IntAct/BioGRID) [PMID 21516116, 25416956, 32296183]; KCTD10 (BioGRID) [PMID 33961781]; KIFC3 (IntAct/BioGRID) [PMID 25416956]; KLHL15 (BioGRID) [PMID 33199366]; KLHL8 (BioGRID) [PMID 33961781]; KRT40 (IntAct/BioGRID) [PMID 25416956]; KRTAP10-8 (IntAct/BioGRID) [PMID 25416956]; LGALS9C (IntAct/BioGRID) [PMID 28514442, 33961781]; LPL (BioGRID) [PMID 33961781]; MAP4 (BioGRID) [PMID 35952650]; MAPK9 (IntAct/BioGRID) [PMID 32296183].
DCX interacts with MAPT (IntAct) [PMID 35063084]; MEOX1 (IntAct/BioGRID) [PMID 25416956, 32296183]; MEOX2 (BioGRID) [PMID 32296183]; MID2 (IntAct/BioGRID) [PMID 21516116, 25416956, 32296183]; MTERF2 (IntAct/BioGRID) [PMID 28514442, 33961781]; MTUS2 (IntAct/BioGRID) [PMID 30886144, 32296183]; NDUFA10 (IntAct/BioGRID) [PMID 28514442, 33961781]; NFASC (HPRD) [PMID 12223548]; NMNAT3 (IntAct/BioGRID) [PMID 26186194, 28514442, 33961781]; NTRK1 (BioGRID) [PMID 25921289]; NUFIP1 (IntAct/BioGRID) [PMID 26186194, 28514442, 33961781]; OR2A4 (BioGRID) [PMID 33961781]; PAFAH1B1 (BioGRID/HPRD) [PMID 11001923, 12885786]; PLEKHA5 (BioGRID) [PMID 35952650]; POC5 (IntAct) [PMID 35709258]; POT1 (IntAct/BioGRID) [PMID 21044950]; PPP1CA (BioGRID/HPRD) [PMID 19094064]; PPP1R9B (BioGRID/HPRD) [PMID 17178868, 17482550, 19094064]; PTTG1 (BioGRID) [PMID 35952650]; RBM5 (BioGRID) [PMID 30217970]; RGL4 (IntAct/BioGRID) [PMID 28514442, 33961781]; RINT1 (IntAct/BioGRID) [PMID 25416956, 31515488]; RNF13 (IntAct/BioGRID) [PMID 28514442, 33961781]; SERTAD4 (BioGRID) [PMID 33961781]; SPAG5 (IntAct/BioGRID) [PMID 25416956].
DCX interacts with SPP1 (BioGRID) [PMID 22779921]; TERF1 (IntAct/BioGRID) [PMID 21044950]; TINF2 (IntAct/BioGRID) [PMID 21044950]; TRIM23 (IntAct/BioGRID) [PMID 25416956]; TRIM27 (IntAct/BioGRID) [PMID 25416956]; TRIM39 (HPRD) [PMID 19094064]; TUBA4A (BioGRID) [PMID 35952650]; UBL7 (BioGRID) [PMID 33961781]; USP9X (BioGRID/HPRD) [PMID 15607950]; VPS52 (IntAct/BioGRID) [PMID 32296183]; ZBTB10 (IntAct/BioGRID) [PMID 32296183]; ZBTB5 (IntAct/BioGRID) [PMID 25416956, 32296183, 33961781]; ZRANB1 (IntAct/BioGRID) [PMID 32296183].